PDIK1L
Homo sapiens, miEAA, miRTarBase mature

microRNAs (46):
- hsa-miR-1226-3p
- hsa-miR-148a-3p
- hsa-miR-148b-3p
- hsa-miR-152-3p
- hsa-miR-15a-5p
- hsa-miR-15b-5p
- hsa-miR-16-5p
- hsa-miR-181b-2-3p
- hsa-miR-181b-3p
- hsa-miR-187-5p
- hsa-miR-18a-5p
- hsa-miR-195-5p
- hsa-miR-197-3p
- hsa-miR-22-3p
- hsa-miR-221-3p
- hsa-miR-222-3p
- hsa-miR-3161
- hsa-miR-338-5p
- hsa-miR-3616-5p
- hsa-miR-3646
- hsa-miR-3662
- hsa-miR-3692-5p
- hsa-miR-373-3p
- hsa-miR-412-3p
- hsa-miR-4420
- hsa-miR-4659a-5p
- hsa-miR-4659b-5p
- hsa-miR-4698
- hsa-miR-4711-5p
- hsa-miR-4716-5p
- hsa-miR-4733-3p
- hsa-miR-4795-5p
- hsa-miR-5094
- hsa-miR-548v
- hsa-miR-570-3p
- hsa-miR-573
- hsa-miR-590-3p
- hsa-miR-599
- hsa-miR-6071
- hsa-miR-617
- hsa-miR-6505-3p
- hsa-miR-6728-3p
- hsa-miR-6754-3p
- hsa-miR-92a-3p
- hsa-miR-92b-3p
- hsa-miR-93-3p
